Slc2a4
Mus musculus, miEAA, miRTarBase mature

microRNAs (13):
- mmu-miR-10a-5p
- mmu-miR-10b-5p
- mmu-miR-1195
- mmu-miR-298-5p
- mmu-miR-29a-3p
- mmu-miR-3089-5p
- mmu-miR-327
- mmu-miR-339-5p
- mmu-miR-665-3p
- mmu-miR-706
- mmu-miR-709
- mmu-miR-804
- mmu-miR-876-5p
